Organism: Homo sapiens
Source: Harmonizome
Phenotype-causing gene mutations of human phenotypes from disease knowledgebases

## cervical spinal canal stenosis
An abnormal narrowing of the cervical spinal canal. (Human Phenotype Ontology, HP_0008445)
Genes: PHF6

## recurrent e. coli infections
Increased susceptibility to infections with Escherichia coli, as manifested by recurrent episodes of infection with this agent. (Human Phenotype Ontology, HP_0002740)
Genes: CYBA, CYBB, NCF1, NCF2

## herpes simplex encephalitis
A severe virus infection of the central nervous system by the herpes simplex virus (HSV). (Human Phenotype Ontology, HP_0012302)
Genes: STAT1, TICAM1

## cochlear malformation
The presence of a malformed cochlea. (Human Phenotype Ontology, HP_0008554)
Genes: COL4A6, EYA1, FOXI1, KCNJ10, ORC1, SLC26A4

## laryngeal hypoplasia
Underdevelopment of the larynx (FMA:55097). (Human Phenotype Ontology, HP_0008749)
Genes: HYLS1, PRRX1, SF3B4

## episodes of ventricular tachycardia
Genes: JUP

## increase in t cell number
Genes: CASP10, FAS, FASLG

## absent primary metaphyseal spongiosa
Genes: TRPV4

## nonprogressive congenital retinal dystrophy
A form or retinal dystrophy that is present at birth and does not further progress. (Human Phenotype Ontology, HP_0007910)
Genes: INPP5E

## peripheral dysmyelination
Defective structure and function of myelin sheaths. Dysmyelination is distinguished from demyleination where there is destruction or damage of previously normal myelination. (Human Phenotype Ontology, HP_0003469)
Genes: ERCC6, ERCC8

## triangular shaped proximal phalanges of the hand
Genes: GDF5

## mitral atresia
A congenital defect with failure to open of the mitral valve orifice. (Human Phenotype Ontology, HP_0011560)
Genes: NKX2-5

## primary hyperparathyroidism
Xref MGI. (Human Disease Ontology, DOID_11202)
Genes: AP2S1, CASR, CDC73, GNA11

## decreased cervical spine mobility
Genes: CCN6

## small vessel vasculitis
A type of vasculitis (inflammation of blood vessel walls) that affects blood vessels that are smaller than arteries, i.e., arterioles, venules, and capilllaries. (Human Phenotype Ontology, HP_0011944)
Genes: WAS

## decreased activity of mitochondrial complex iii
A reduction in the activity of the mitochondrial respiratory chain complex III, which is part of the electron transport chain in mitochondria. (Human Phenotype Ontology, HP_0011924)
Genes: EARS2, ISCU, TSFM

## acute myelomonocytic leukemia
A pediatric acute myeloid leukemia involving both myeloid and monocytoid precursors. At least 20% of non-erythroid cells are of monocytic origin. (Human Phenotype Ontology, HP_0004820)
Genes: KMT2A

## paramedian lip pit
Depression located paramedially on the vermilion of a lip. (Human Phenotype Ontology, HP_0100269)
Genes: IRF6, TFAP2A

## atrial cardiomyopathy
Genes: GJA5

## fingernail dysplasia
An abnormality of the development of the fingernails. (Human Phenotype Ontology, HP_0100798)
Genes: IL11RA

## multiple impacted teeth
The presence of multiple impacted teeth. (Human Phenotype Ontology, HP_0001571)
Genes: FLNA, HOXD13

## testicular torsion
Genes: B3GALT6, B4GALT7, HSPG2

## decreased serum complement factor i
Genes: C1QA, C1QB, C1QC, CFI

## abnormality of xanthine metabolism
An abnormality of a xanthine metabolic process. (Human Phenotype Ontology, HP_0010933)
Genes: MOCS1, MOCS2, XDH

## short lower limbs
Shortening of the legs related to developmental hypoplasia of the bones of the leg. (Human Phenotype Ontology, HP_0006385)
Genes: ALPL, NOG

## long metacarpals
An abnormally increased length of the metacarpal bones. (Human Phenotype Ontology, HP_0010493)
Genes: SCARF2

## abnormality of glycoside metabolism
Abnormality of glycoside metabolism. (Human Phenotype Ontology, HP_0003649)
Genes: CTSA, GLB1

## enlargement of the distal femoral epiphysis
An abnormal enlargement of the distal epiphysis of the femur. (Human Phenotype Ontology, HP_0006438)
Genes: IHH

## retinal hypoplasia
Genes: POMGNT1

## lacrimal gland hypoplasia
Underdevelopment of the lacrimal gland. (Human Phenotype Ontology, HP_0007732)
Genes: FGF10, FGFR2, FGFR3


Collection: HPO Gene-Disease Associations
